Organism: Mus musculus
Source: miEAA, miRWalk GO mature

microRNAs (13):
- mmu-miR-455-3p
- mmu-miR-124-3p
- mmu-miR-20a-5p
- mmu-miR-106b-5p
- mmu-miR-18a-5p
- mmu-miR-24-3p
- mmu-miR-17-5p
- mmu-miR-324-3p
- mmu-miR-9-5p
- mmu-miR-15a-5p
- mmu-miR-425-5p
- mmu-miR-93-5p
- mmu-miR-340-5p

microRNA set: GO0007182 common partner smad protein phosphorylation
